# positive regulation of protein secretion (GO:0050714)

Organism: Danio rerio
Source: FishEnrichr library GO Biological Process GeneRIF Predicted zscore
Set type: genes predicted for the term from their co-expression with genes already linked to it

Genes (71):
- alcama (activated leukocyte cell adhesion molecule a)
- and1 (actinodin1)
- ascl1a (achaete-scute family bHLH transcription factor 1a)
- ascl1b (achaete-scute family bHLH transcription factor 1b)
- atp1a2a (ATPase Na+/K+ transporting subunit alpha 2a)
- atp2a1 (ATPase sarcoplasmic/endoplasmic reticulum Ca2+ transporting 1)
- cav3 (caveolin 3)
- cdh2 (cadherin 2, type 1, N-cadherin (neuronal))
- cdkn1ca (cyclin dependent kinase inhibitor 1Ca)
- cdon (cell adhesion associated, oncogene regulated)
- chrnd (cholinergic receptor nicotinic delta subunit)
- col12a1a (collagen, type XII, alpha 1a)
- col18a1a (collagen type XVIII alpha 1 chain a)
- col1a1a (collagen, type I, alpha 1a)
- col1a1b (collagen, type I, alpha 1b)
- col2a1b (collagen, type II, alpha 1b)
- col4a5 (collagen type IV alpha 5 chain)
- col4a6 (collagen, type IV, alpha 6)
- crabp2a (cellular retinoic acid binding protein 2, a)
- dbx1b (developing brain homeobox 1b)
- dla (deltaA)
- epha4a (eph receptor A4a)
- evx2 (even-skipped homeobox 2)
- fbn3 (fibrillin 3)
- fgfr2 (fibroblast growth factor receptor 2)
- fras1 (Fraser extracellular matrix complex subunit 1)
- frem1a (Fras1 related extracellular matrix 1a)
- frem2a (FRAS1 related extracellular matrix 2a)
- frem3 (Fras1 related extracellular matrix 3)
- gbx2 (gastrulation brain homeobox 2)
- gli2a (GLI family zinc finger 2a)
- hmcn2 (hemicentin 2)
- hoxc9a (homeobox C9a)
- hoxd4a (homeobox D4a)
- isl2a (ISL LIM homeobox 2a)
- lrp5 (low density lipoprotein receptor-related protein 5)
- mdka (midkine a)
- mef2ca (myocyte enhancer factor 2ca)
- meis1b (Meis homeobox 1 b)
- meis3 (myeloid ecotropic viral integration site 3)
- mylpfa (myosin light chain, phosphorylatable, fast skeletal muscle a)
- nes (nestin)
- neurog1 (neurogenin 1)
- ngs (notochord granular surface)
- nkx6-1 (NK6 homeobox 1)
- nkx6-2 (NK6 homeobox 2)
- notch3 (notch receptor 3)
- nr2f1a (nuclear receptor subfamily 2, group F, member 1a)
- otpa (orthopedia homeobox a)
- otpb (orthopedia homeobox b)
- pcdh19 (protocadherin 19)
- plod1a (procollagen-lysine, 2-oxoglutarate 5-dioxygenase 1a)
- rapsn (receptor-associated protein of the synapse, 43kD)
- rfng (RFNG O-fucosylpeptide 3-beta-N-acetylglucosaminyltransferase)
- robo4 (roundabout, axon guidance receptor, homolog 4 (Drosophila))
- rpl36 (ribosomal protein L36)
- sema3aa (sema domain, immunoglobulin domain (Ig), short basic domain, secreted, (semaphorin) 3Aa)
- six1b (SIX homeobox 1b)
- slc6a5 (solute carrier family 6 member 5)
- slc6a9 (solute carrier family 6 member 9)
- smyd1b (SET and MYND domain containing 1b)
- smyhc1 (slow myosin heavy chain 1)
- sp9 (sp9 transcription factor)
- srgap2 (SLIT-ROBO Rho GTPase activating protein 2)
- stac3 (SH3 and cysteine rich domain 3)
- tfap2a (transcription factor AP-2 alpha)
- thbs4b (thrombospondin 4b)
- tmod4 (tropomodulin 4 (muscle))
- tnnt2c (troponin T2c, cardiac)
- tnnt3a (troponin T type 3a (skeletal, fast))
- vwa2 (von Willebrand factor A domain containing 2)
